Compounds and their targets, DGIdb
Organism: Homo sapiens

GNF-PF-4665: EHMT2 (DTC); APOBEC3G (DTC); APOBEC3A (DTC)
INDOCATE: EHMT2 (DTC); AR (DTC)
GNF-PF-4590: EHMT2 (DTC); ATAD5 (DTC)
TREQUINSIN: EHMT2 (DTC); ATAD5 (DTC); CBX1 (DTC)
SJ000236197: EHMT2 (DTC); BAZ2B (DTC)
TCMDC-125066: EHMT2 (DTC); BAZ2B (DTC)
FLUMEQUINE: EHMT2 (DTC); BAZ2B (DTC)
MIANSERIN HYDROCHLORIDE: EHMT2 (DTC); BAZ2B (DTC)
N-2-NAPHTHYLIMIDODICARBONIMIDIC DIAMIDE: EHMT2 (DTC); BAZ2B (DTC)
GNF-PF-2491: EHMT2 (DTC); BAZ2B (DTC); KDM4E (DTC)
BETAINE HYDROCHLORIDE: EHMT2 (DTC); BHMT2 (other/unknown; ChEMBL); BHMT (other/unknown; ChEMBL)
AZETIDINE-2,4-DICARBOXYLIC ACID: EHMT2 (DTC); CYP1A2 (DTC); CYP2C19 (DTC)
BTCP: EHMT2 (DTC); CYP2D6 (DTC)
DEXTROMEPROMAZINE: EHMT2 (DTC); CYP2D6 (DTC)
GR-55562: EHMT2 (DTC); CYP2D6 (DTC); HTR1B (inhibitor; GuideToPharmacology)
SOBUZOXANE: EHMT2 (DTC); CYP3A4 (DTC); THPO (DTC)
SKF-83959: EHMT2 (DTC); DRD1 (agonist; GuideToPharmacology); KDM4E (DTC)
PERAZINE: EHMT2 (DTC); DRD2 (TTD)
TALIPEXOLE: EHMT2 (DTC); DRD2 (TTD)
UNC0224: EHMT2 (DTC); FEN1 (DTC)
HYPEROSIDE: EHMT2 (DTC); GAA (DTC); KDM4E (DTC)
N-(3-METHOXYPHENYL)ANTHRANILIC ACID: EHMT2 (DTC); GFER (DTC)
TCMDC-125495: EHMT2 (DTC); GLP1R (DTC)
TCMDC-124316: EHMT2 (DTC); GMNN (DTC)
DNDI1417905: EHMT2 (DTC); GMNN (DTC)
IDAZOXAN HYDROCHLORIDE: EHMT2 (DTC); GMNN (DTC); ADRA2C (TTD)
GNF-PF-3876: EHMT2 (DTC); GMNN (DTC); IDH1 (DTC)
GR-4661: EHMT2 (DTC); GMNN (DTC); KCNH2 (DTC)
PHENAZINE-1-CARBOXYLIC ACID: EHMT2 (DTC); GMNN (DTC); NFE2L2 (DTC)
DIBROMOTYROSINE: EHMT2 (DTC); GMNN (DTC); POLB (DTC)
IODO-WILLARDIINE: EHMT2 (DTC); GRIK1 (agonist; GuideToPharmacology)
CHLOROETHYLCLONIDINE: EHMT2 (DTC); HIF1A (DTC)
PHOSPHONOACETIC ACID: EHMT2 (DTC); HPGD (DTC); POLI (DTC)
DOXYLAMINE: EHMT2 (DTC); HRH1 (TEND, TTD, TdgClinicalTrial)
2,4,5,10-TETRAHYDROPYRAZOLO[3,4-A]CARBAZOLE: EHMT2 (DTC); HSD17B10 (DTC)
1,5-ISOQUINOLINEDIOL: EHMT2 (DTC); HSD17B10 (DTC)
SB-269970: EHMT2 (DTC); HTR7 (DTC)
TCMDC-125810: EHMT2 (DTC); IDH1 (DTC)
TCMDC-124064: EHMT2 (DTC); IDH1 (DTC)
THIOPROPERAZINE MESYLATE: EHMT2 (DTC); IDH1 (DTC)
